Organism: Homo sapiens
Source: Rat Genome Database disease ontology annotations
Evidence codes: IAGP association of genotype and phenotype; ISS sequence or structural similarity

Genes annotated directly (8):
- CNGA3 (cyclic nucleotide gated channel subunit alpha 3): IAGP from ClinVar; IAGP from ClinVar PMID:11536077; IAGP from ClinVar PMID:14757870; 2 more
- CNGB3 (cyclic nucleotide gated channel subunit beta 3): IAGP from ClinVar; IAGP from ClinVar PMID:10888875; IAGP from ClinVar PMID:10958649; 20 more
- OPN1MW (opsin 1, medium wave sensitive): IAGP from ClinVar PMID:25741868
- GNAT2 (G protein subunit alpha transducin 2): IAGP from ClinVar PMID:12077706; ISS from MouseDO
- CACNA1F (calcium voltage-gated channel subunit alpha1 F): IAGP from ClinVar PMID:10900517
- CABP4 (calcium binding protein 4): IAGP from ClinVar PMID:30718709
- ATF6 (activating transcription factor 6): IAGP from ClinVar; IAGP from ClinVar PMID:16199547; IAGP from ClinVar PMID:24033266; 1 more
- PDE6C (phosphodiesterase 6C): IAGP from ClinVar; IAGP from ClinVar PMID:10393054; IAGP from ClinVar PMID:16199547; 6 more

Further genes annotated to more specific terms (2):
- PDE6H (phosphodiesterase 6H)
- OPN1LW (opsin 1, long wave sensitive)

Disease: achromatopsia
A color blindness that is characterized by a congenital cone color vision disorder, the inability to perceive color and to achieve satisfactory visual acuity at high light levels has material basis in autosomal recessive inheritance.
Identifier: DOID:13911
Synonyms: ACHM; monochromatism
Parent terms: is a color blindness
Child terms with annotated genes: blue cone monochromacy (2); achromatopsia 6 (1); achromatopsia 2 (1); achromatopsia 3 (1); achromatopsia 7 (1); achromatopsia 4 (1); Achromatopsia 1 (4); Achromatopsia 5 (1)
